Set: sublayer 6a of PCx
Species: Mus musculus
Database: Enrichr library Allen Brain Atlas
Set type: genes expressed above or below the brain average in a brain structure
Resource: http://www.brain-map.org/

Up-regulated or higher (301):
Usp32, Ptprs, Dcbld2, Wwc1, Ppp2r2c, Pcdhb4, Tmeff1, Krt80, Myl4, Actbl2, Fhod3, Fam8a1, Cdkn1b, Ptpn11, Ticam2, Dusp3, Grk6, Gfra2, Tollip, Lpcat4, Mtpn, Top2b, Dync2i1, Inf2, Sulf2,
Igfbp4, Prickle1, Nlgn1, Htr2a, Spry2, Spock1, Kdm2a, Satb1, Camk2g, Bend5, Tbc1d30, Dennd5b, Il17ra, Apol6, Cbx6, Inppl1, C9ORF16, Ubxn6, Wnt9a, Marchf5, Srpx, Nrl, Tmem33, Afap1l1, Lasp1,
Zfp281, E2f8, Aco1, Mras, Ndfip2, Insm2, Hddc3, Mapk10, Psme4, Dpp9, Clk3, Drp2, Irgq, Stac2, Satb2, Uvrag, Pou5f2, Dkkl1, Nek6, Plcg1, Gba2, Tomm34, Fgfr1op2, CCL21, Mrpl48,
Cd34, Syt13, Amigo1, Pamr1, Ptpn23, Fat3, Pak5, Slc26a1, Plpp7, Clstn2, Tspan11, Hs3st2, Ppme1, Pdlim1, Zyg11a, Sel1l, Tnpo2, Hip1r, Psd3, Kcnh7, Lrp1, Pld4, Ly6e, Rnf24, Gipc1,
Mapk8ip1, Pip5k1c, Nfix, Prkcb, Pomgnt1, Mta2, Lratd2, Bnip3, Trak2, Arfgef1, Zbtb6, Serinc2, Pigw, Cenpb, Or9q1, Scn1b, Nudt4, Arhgef3, Mical3, Cyfip2, Rnf8, Meis3, Ndrg3, Rapgef1, Osbpl3,
Wdr5, Vps29, Arfip2, Uxs1, Tanc2, Abcb6, Sort1, Sytl2, Nme4, Atrx, Slc7a1, Wdr4, Acsl1, Adrb1, Ppid, Apba3, Ptpn2, Vps13b, Hgs, Myrip, Mllt3, CCL13, Wnt10a, Klf9, Alg6,
Nup35, Klhl28, Tmed9, Flrt1, Mmp17, Snx25, Psmf1, Coq9, Ncf2, Gins1, Gnl1, Hes5, Gpr176, Smap1, Amdhd1, Gadd45a, Tnfsf18, Sox8, Pip4k2a, Klk9, Tesmin, Cdipt, Dnajc13, Pip5k1a, Sdk2,
Sun1, Rhobtb2, Wipf2, Arhgap32, KIAA1715, Atp2b2, Gpcpd1, Zfp260, Oip5, Arl5c, Abcf2, Camk1g, Igsf9b, Setd3, Cyrib, Nr4a1, Rab11fip4, Rpap3, Psmd2, Ppp1ca, Slc60a1, UGT2B7, Msh5, Ggps1, Kcnq5,
Myo5a, Bhlhe40, Cdh12, Tmem44, Ttc7, Efna5, Ulk3, Purb, Pcdha12, Slfn5, Hmgcr, Rbm18, Gpank1, Gask1b, Cacnb4, Spire1, Chrm3, Fbxl2, Arhgap25, C11ORF57, Itgav, Ndufc2, Atp2a2, Exoc1, Lnpep,
Elp2, Acsl6, Atg4c, Rab1a, Qtman, Ntm, Kcnt2, Bcas2, Stx1b, Strbp, Herpud1, Aggf1, Rftn2, Efhd2, Pop4, Hoxc12, Yipf1, Tfam, Pik3r1, Cdkl5, Abtb1, Wee1, Abhd15, Atp1a1, Rxfp2,
Vmp1, Pgam5, H1f6, Ppt1, Rmnd5a, Cacng2, Zfp637, FAM205A, Blnk, Smpd1, Hes1, Unc13a, Creg2, Ubxn1, Dkk3, Sorcs1, Ppp6r1, C17ORF59, Hdlbp, Ttc14, Sgtb, Rsad1, Or10j5, Chmp7, Trim32,
Zmiz2, Pmpca, Sntg1, Dkk2, Egfl7, Ephb6, Cul3, Phyh, Faf2, Gale, Pir, Rock2, Melk, Mib1, Ppfia3, Chmp4c, Pdcd1, Grm3, Acvr1b, Ier5, Ppm1l, Rimbp2, Ide, Dpy19l1, Fbxl3,
Hgf

Down-regulated or lower (300):
Abcg2, Abhd5, Accs, Adam28, Adcy7, Akr1d1, Aldh9a1, Alkbh3, Amdhd2, Amigo2, Amy2b, Angpt1, Hap1, Apool, Aqp4, Arhgef40, Art4, Asb4, Atf3, Atg7, Atp11a, Avil, Axin1, B3gnt8, Baiap3,
Bche, Bicc1, Bmp5, Bpifa1, Brs3, Btbd16, C16ORF62, C17ORF74, C1ql2, C1qtnf6, C21ORF62, C22ORF23, C6ORF165, C8ORF37, Cachd1, Cacng5, Calb2, Capsl, Carhsp1, Cav1, Cbln3, Ccl11, Cd69, Cd74, Cdc42ep5,
Cdh23, Chad, Chrm5, Clic6, Clrn3, Cmtm8, Col5a2, Col6a6, Col9a1, Cp, Cpt1a, Crybg3, Ctf1, Ctnna3, Cyp26a1, Cyp2e1, Dcaf10, Ddc, Ddx3x, Dlk1, Dnajc1, Dnajc5g, Dnase2a, Dppa4, Dsp,
Ece2, Ecel1, Eci1, Eddm3b, Edem1, Efhd1, Efl1, Ehd4, Elmo1, Elmo3, Emg1, Eml6, Enox2, Entpd2, Fbxo10, Fgd5, Fgfr1, Fmnl3, Folr2, Foxa1, Foxf1, Gabrq, Gal, Galr1, Gfra1,
Gfus, Ghdc, Ghr, Gkap1, Glb1l3, Glo1, Glp1r, Glra3, Glud1, Gmps, Gnat1, Gpc6, Gpn3, Gpr171, Gpr62, Grb10, Gtf3c2, Ngb, Hand1, Hc, Hck, Hdac10, Hmgcs2, Hopx, Hsd17b2,
Htr2c, Igf2, Ikzf1, Il17rb, Impg1, Inpp4b, Iqcf1, Irf1, Isl1, Islr, Isoc1, Itih3, Kcne4, Kctd19, KIAA1751, Lamb2, Lctl, Lgals8, LGALS9B, Lhfpl3, Lhx5, Lmbr1l, Lmo2, Lmx1b, Lrig1,
Lrrc42, Lrrc63, Ltbp1, Macrod1, Mageb1, Maob, Map3k10, Mapkap1, Ebf3, Masp2, Mep1b, Mettl21a, Mgp, Mlc1, Mmp9, Mob3a, Mospd1, Mpv17l2, Mycbpap, Mylk, N4bp2, Naga, Necab2, Nrf1, Nfe2l2,
Myc, Notch4, Nr1h3, Nr2e3, Nrg4, Nrp2, Nts, Nubpl, Nuf2, Oaz2, Oit3, Oprm1, Or4c3, Or4m1, Otof, Palb2, Pag1, Pbx3, Pcdhb1, Pcsk6, Pdk4, Pdlim2, Pdpn, Peg10, Plcd1,
Plch1, Plxdc2, Pold2, Prdm6, Prdx6, Prkca, Prlhr, Prr5l, Pts, Rbm47, Rbp1, Rec8, Ret, Rftn1, Rfx3, Rgs1, Rgs3, Sall3, Samd14, Sdc4, Selenov, Sema3d, Serpinf1, Serping1, Sh2d1b1,
Shh, Slamf9, Slc13a3, Slc17a6, Slc18a2, Slc1a6, Slc22a12, Slc22a5, Slc25a24, Slc2a4, Slc38a4, Slc39a12, Slc4a4, Slc5a3, Slc6a11, Slc6a12, Smoc1, Snx22, Sox13, Sparc, Spint2, Spo11, Srebf1, Stat3, Steap4,
Styxl2, SULT1C3, Syn3, Tacr3, Tapbp, Tas2r142-ps5, TAS2R7, Tbc1d4, Polk, Tfpi, Tgfbr2, Timp3, Tmem106c, Tmem117, Tmem171, Tmem176a, Tmem181a, Tmub1, Tnip3, Tnk1, Tnn, Trmt11, Tspan4, Ttll3, Tulp4,
Txnip, Ubl4a, Ung, Usp18, Vangl2, Vat1l, Vav1, Vpreb3, Vps4a, Vsig1, Vsx2, Yars2, Ythdf2, Zbtb20, Zcchc12, Zfhx3, Zfp423, Zfp474, Zfp518a, Zfp521, Zfp618, Zfp879, ZNF208, ZNF420, Znhit6
